2-CHLOROANILINE
Homo sapiens, DSigDB

Evidence: PubChem bioassay activity

Targets (2):
- GNAI1 (G protein subunit alpha i1)
- RGS12 (regulator of G protein signaling 12)
